Gene list: abnormal spleen weight
Species: Mus musculus (genes given as human orthologs)
Database: Harmonizome dataset MPO Gene-Phenotype Associations
Description: anomaly in the average weight of the organ that functions to filter blood and to store red corpuscles and platelets (Mammalian Phenotype Ontology, MP_0004951)
Link: http://www.informatics.jax.org/searches/Phat.cgi?id=MP:0004951
Set type: phenotype
Association: gene-phenotype associations from phenotyping studies of knockout mice
Measurement: association by various assays depending on phenotype

Genes (159):
ERCC5 CXCR2 TLR8 CYP1A1 TNIP1 SPTA1 RELB CSF1 GBA1 BOK GRB14 EPB42 ASXL1 E2F2 PTTG1 INPP5D HK1 SLC11A2 DCK ETS1 GHR IL7 CYCS FASLG WWOX
NFKB2 ANK1 PHC1 ALOX15 KAT6A MYC DEDD SPI1 NKX2-3 PAPPA2 EPAS1 CD72 USP21 EGR1 TTC7A MST1R KLHL6 EEF1A2 CCNE1 NPM1 SELENBP1 EPGN BCL2 PRDX2 CTSG
ADD2 SLC7A7 DUSP6 TAL1 TERT MARVELD2 LIPA TBK1 TNFRSF13B EGLN1 ELMOD1 LTA LDHA TNF GLMP MXRA7 FGF10 SLC14A1 DRD2 CDKN1B HSH2D IL10RB PRKAA1 VHL GPI
NR1H4 ULK1 MIR451A PLA2G15 APOE LYN RC3H1 BCO2 KLF3 HCST BRAF ZFPM1 PRDX1 BAG3 HOXA9 AGPAT2 UNC93B1 RRAS2 GPC3 NDFIP1 GSTK1 NRAS TNFSF11 OCA2 KISS1R
TBC1D4 EPO TNFSF13B ITGAD KCNN4 ATR RASSF2 ADH5 GATA1 DBNL IGHM KDM8 AIF1 COL10A1 DCC SPIC FOXP3 LGMN TMPRSS6 TLR4 PFKM GSTZ1 DIDO1 SLC20A1 MARK2
PPP1R15A EFEMP1 PURA CDKN1A NFE2L2 CXCR4 PSAP LIG4 BCL2L11 KLF1 MDM2 PTP4A2 C4A DIAPH1 FECH CIDEB TP53 TPI1 PREP EPOR TRAF3IP2 MFGE8 SLC4A4 AIRE CSF1R
CORO1A STEAP3 AHR PGM3 MC2R BMAL1 MIR144 FAS AKAP13
